Organism: Xenopus laevis
Source: Alliance of Genome Resources disease annotations (part 2 of 2)
Evidence codes: IEA electronic annotation

Associated genes, continued:
- dicer1.S: implicated via orthology, IEA based on DICER1 (Hsa)
- epo.S: marker via orthology, IEA based on EPO (Hsa)
- cux1.S: marker via orthology, IEA based on CUX1 (Hsa)
- ace.L (angiotensin I converting enzyme L homeolog): implicated via orthology, IEA based on ACE (Hsa)
- zfhx3.S: marker via orthology, IEA based on ZFHX3 (Hsa) | implicated via orthology, IEA based on ZFHX3 (Hsa)
- cbx2.L: marker via orthology, IEA based on CBX2 (Hsa)
- sod2.L: implicated via orthology, IEA based on SOD2 (Hsa) | marker via orthology, IEA based on SOD2 (Hsa)
- ercc1.L (excision repair cross-complementation group 1 L homeolog): marker via orthology, IEA based on ERCC1 (Hsa)
- g6pc1.S: implicated via orthology, IEA based on G6PC1 (Hsa)
- bmi1.L: implicated via orthology, IEA based on BMI1 (Hsa)
- insr.L: marker via orthology, IEA based on INSR (Hsa)
- cyp26b1.L: marker via orthology, IEA based on CYP26B1 (Hsa)
- cab39.S: marker via orthology, IEA based on CAB39 (Hsa) | implicated via orthology, IEA based on CAB39 (Hsa)
- cdh1.L: implicated via orthology, IEA based on CDH1 (Hsa) | marker via orthology, IEA based on CDH1 (Hsa)
- nfe2l2.L: implicated via orthology, IEA based on NFE2L2 (Hsa)
- tert.L: implicated via orthology, IEA based on TERT (Hsa)
- cdh1.S: marker via orthology, IEA based on CDH1 (Hsa) | implicated via orthology, IEA based on CDH1 (Hsa)
- rnf43.S (ring finger protein 43 S homeolog): implicated via orthology, IEA based on RNF43 (Hsa)
- erbb4.L: implicated via orthology, IEA based on ERBB4 (Hsa)
- smad7.S: marker via orthology, IEA based on SMAD7 (Hsa)
- mdm2.L: implicated via orthology, IEA based on MDM2 (Hsa)
- g6pc1.2.S: implicated via orthology, IEA based on G6PC1 (Hsa)
- cps1.L: marker via orthology, IEA based on CPS1 (Hsa)
- nfkbia.L (NFKB inhibitor alpha L homeolog): implicated via orthology, IEA based on NFKBIA (Hsa)
- gpc1.L: marker via orthology, IEA based on GPC1 (Hsa)
- stim1.L: marker via orthology, IEA based on STIM1 (Hsa)
- efemp1.L: marker via orthology, IEA based on EFEMP1 (Hsa)
- rictor.L: marker via orthology, IEA based on RICTOR (Hsa)
- smo.L: implicated via orthology, IEA based on SMO (Hsa)
- smarca4.L (SWI/SNF related BAF chromatin remodeling complex subunit ATPase 4 L homeolog): implicated via orthology, IEA based on SMARCA4 (Hsa)
- zfhx3.L: implicated via orthology, IEA based on ZFHX3 (Hsa) | marker via orthology, IEA based on ZFHX3 (Hsa)
- lepr.L: implicated via orthology, IEA based on LEPR (Hsa)
- f2.S: marker via orthology, IEA based on F2 (Hsa)
- arid2.S: implicated via orthology, IEA based on ARID2 (Hsa) | marker via orthology, IEA based on ARID2 (Hsa)
- ggt1.S: marker via orthology, IEA based on GGT1 (Hsa)
- pdgfrl.S: implicated via orthology, IEA based on PDGFRL (Hsa)
- bhmt.L: marker via orthology, IEA based on BHMT (Hsa)
- stmn1.L: marker via orthology, IEA based on STMN1 (Hsa)
- ggt1.L: marker via orthology, IEA based on GGT1 (Hsa)
- banf1.L (barrier to autointegration nuclear assembly factor 1 L homeolog): marker via orthology, IEA based on BANF1 (Hsa)
- map3k1.S (mitogen-activated protein kinase kinase kinase 1 S homeolog): marker via orthology, IEA based on MAP3K1 (Hsa)
- pdgfc.S: implicated via orthology, IEA based on PDGFC (Hsa)
- rnf43.L: implicated via orthology, IEA based on RNF43 (Hsa)
- srsf2.S: marker via orthology, IEA based on SRSF2 (Hsa) | implicated via orthology, IEA based on SRSF2 (Hsa)
- sf3b1.L: implicated via orthology, IEA based on SF3B1 (Hsa) | marker via orthology, IEA based on SF3B1 (Hsa)
- g6pc1.L (glucose-6-phosphatase, catalytic subunit 1, gene 1 L homeolog): implicated via orthology, IEA based on G6PC1 (Hsa)
- akt1.S: marker via orthology, IEA based on AKT1 (Hsa)
- sardh.L: marker via orthology, IEA based on SARDH (Hsa)
- ccng1.S: marker via orthology, IEA based on CCNG1 (Hsa) | implicated via orthology, IEA based on CCNG1 (Hsa)
- pfn2.L: marker via orthology, IEA based on PFN2 (Hsa)
- nras.L: implicated via orthology, IEA based on NRAS (Hsa)
- tbx3.L: marker via orthology, IEA based on TBX3 (Hsa)
- myc.L: marker via orthology, IEA based on MYC (Hsa) | implicated via orthology, IEA based on MYC (Hsa)
- cbx7.L: marker via orthology, IEA based on CBX7 (Hsa)
- gpx1.S: implicated via orthology, IEA based on GPX1 (Hsa)
- traf7.S: implicated via orthology, IEA based on TRAF7 (Hsa)
- vegfc.L: marker via orthology, IEA based on VEGFC (Hsa)
- apc.S: implicated via orthology, IEA based on APC (Hsa)
- pten.L: marker via orthology, IEA based on PTEN (Hsa)
- nuf2.L: marker via orthology, IEA based on NUF2 (Hsa)
- srsf2.L: implicated via orthology, IEA based on SRSF2 (Hsa) | marker via orthology, IEA based on SRSF2 (Hsa)
- smad10.L: marker via orthology, IEA based on SMAD4 (Hsa)
- csk.L: marker via orthology, IEA based on CSK (Hsa)
- tep1.L: implicated via orthology, IEA based on TEP1 (Hsa)
- spag9.S: implicated via orthology, IEA based on SPAG9 (Hsa)
- hnf4a.S: marker via orthology, IEA based on HNF4A (Hsa)
- smarcc1.L: marker via orthology, IEA based on SMARCC1 (Hsa)
- tsc2.S: marker via orthology, IEA based on TSC2 (Hsa)
- ptgs2.L: marker via orthology, IEA based on PTGS2 (Hsa) | implicated via orthology, IEA based on PTGS2 (Hsa)
- kdm6a.S: implicated via orthology, IEA based on KDM6A (Hsa)
- cldn1.L: marker via orthology, IEA based on CLDN1 (Hsa)
- cbx4.S: implicated via orthology, IEA based on CBX4 (Hsa) | marker via orthology, IEA based on CBX4 (Hsa)
- smarcb1.L: marker via orthology, IEA based on SMARCB1 (Hsa)
- xrcc1.L: implicated via orthology, IEA based on XRCC1 (Hsa)
- mpo.L: implicated via orthology, IEA based on MPO (Hsa)
- serpinb5.S: marker via orthology, IEA based on SERPINB5 (Hsa)
- pfn2.S: marker via orthology, IEA based on PFN2 (Hsa)
- havcr1.L: marker via orthology, IEA based on HAVCR1 (Hsa)
- mtdh.L: implicated via orthology, IEA based on MTDH (Hsa)
- idh2.L: marker via orthology, IEA based on IDH2 (Hsa)
- cbfb.S (core-binding factor subunit beta S homeolog): marker via orthology, IEA based on CBFB (Hsa)
- il18r1.L: marker via orthology, IEA based on IL18R1 (Hsa)
- kdm1a.L: marker via orthology, IEA based on KDM1A (Hsa)
- il18.S: implicated via orthology, IEA based on IL18 (Hsa) | marker via orthology, IEA based on IL18 (Hsa)
- eftud2.L: implicated via orthology, IEA based on EFTUD2 (Hsa)
- myd88.L: marker via orthology, IEA based on MYD88 (Hsa) | implicated via orthology, IEA based on MYD88 (Hsa)
- cep164.L: implicated via orthology, IEA based on CEP164 (Hsa)
- plcg1.L: implicated via orthology, IEA based on PLCG1 (Hsa)
- fgfr2.L: implicated via orthology, IEA based on FGFR2 (Hsa)
- hnrnpab.L: implicated via orthology, IEA based on HNRNPAB (Hsa)
- nr1h4.S (nuclear receptor subfamily 1 group H member 4 S homeolog): marker via orthology, IEA based on NR1H4 (Hsa)
- gpx3.S: implicated via orthology, IEA based on GPX3 (Hsa) | marker via orthology, IEA based on GPX3 (Hsa)
- anxa10.S (annexin A10 S homeolog): marker via orthology, IEA based on ANXA10 (Hsa)
- snrpe.S: implicated via orthology, IEA based on SNRPE (Hsa)
- ywhaz.S: marker via orthology, IEA based on YWHAZ (Hsa)
- lrp1b.S: implicated via orthology, IEA based on LRP1B (Hsa)
- cdk1.S: marker via orthology, IEA based on CDK1 (Hsa)
- ctla4.S: implicated via orthology, IEA based on CTLA4 (Hsa) | marker via orthology, IEA based on CTLA4 (Hsa)
- dnmt3a.S: marker via orthology, IEA based on DNMT3A (Hsa)
- cenpa.L: marker via orthology, IEA based on CENPA (Hsa)
- nfkb1.L: implicated via orthology, IEA based on NFKB1 (Hsa)
- krasl.S: marker via orthology, IEA based on KRAS (Hsa)
- jund.2.L: marker via orthology, IEA based on JUND (Hsa)
- pdcd1.L: implicated via orthology, IEA based on PDCD1 (Hsa)
- acer3.L: marker via orthology, IEA based on ACER3 (Hsa)
- mcm7.L: marker via orthology, IEA based on MCM7 (Hsa)
- map4k4.S (mitogen-activated protein kinase kinase kinase kinase 4 S homeolog): implicated via orthology, IEA based on MAP4K4 (Hsa)
- hif1a.S: marker via orthology, IEA based on HIF1A (Hsa)
- ckap4.L: marker via orthology, IEA based on CKAP4 (Hsa)
- enah.S: marker via orthology, IEA based on ENAH (Hsa)
- dsn1.L: marker via orthology, IEA based on DSN1 (Hsa)
- soat2.S: implicated via orthology, IEA based on SOAT2 (Hsa)
- il18.L: implicated via orthology, IEA based on IL18 (Hsa) | marker via orthology, IEA based on IL18 (Hsa)
- kdr.S: implicated via orthology, IEA based on KDR (Hsa) | marker via orthology, IEA based on KDR (Hsa)
- alx4.S: marker via orthology, IEA based on ALX4 (Hsa) | implicated via orthology, IEA based on ALX4 (Hsa)
- bmi1.S: implicated via orthology, IEA based on BMI1 (Hsa)
- chd5.L: marker via orthology, IEA based on CHD5 (Hsa)
- cdca8.L: marker via orthology, IEA based on CDCA8 (Hsa)
- xpo5.S: implicated via orthology, IEA based on XPO5 (Hsa)
- pnpla3.L: implicated via orthology, IEA based on PNPLA3 (Hsa)
- adipoq.L: implicated via orthology, IEA based on ADIPOQ (Hsa)
- spag9.L: implicated via orthology, IEA based on SPAG9 (Hsa)
- vhl.S: marker via orthology, IEA based on VHL (Hsa)
- hnf1a.L: implicated via orthology, IEA based on HNF1A (Hsa)
- smarca4.S: implicated via orthology, IEA based on SMARCA4 (Hsa)
- foxa1.S: marker via orthology, IEA based on FOXA1 (Hsa) | implicated via orthology, IEA based on FOXA1 (Hsa)
- sf3b4.S: marker via orthology, IEA based on SF3B4 (Hsa)
- htra1.S: marker via orthology, IEA based on HTRA1 (Hsa)
- calr.L: marker via orthology, IEA based on CALR (Hsa) | implicated via orthology, IEA based on CALR (Hsa)
- cadm2.S: marker via orthology, IEA based on CADM2 (Hsa)
- dicer1.L: implicated via orthology, IEA based on DICER1 (Hsa)
- cat.2.S: implicated via orthology, IEA based on CAT (Hsa)
- ctnnb1.S: implicated via orthology, IEA based on CTNNB1 (Hsa)
- vegfa.S: implicated via orthology, IEA based on VEGFA (Hsa) | marker via orthology, IEA based on VEGFA (Hsa)
- fgfr1.L: implicated via orthology, IEA based on FGFR1 (Hsa)
- xpo1.S: marker via orthology, IEA based on XPO1 (Hsa)
- jak2.L: marker via orthology, IEA based on JAK2 (Hsa)
- lepr.S (leptin receptor S homeolog): implicated via orthology, IEA based on LEPR (Hsa)
- nrp1.L: marker via orthology, IEA based on NRP1 (Hsa)
- acer3.S: marker via orthology, IEA based on ACER3 (Hsa)
- dmgdh.L: marker via orthology, IEA based on DMGDH (Hsa)
- idh2.S: marker via orthology, IEA based on IDH2 (Hsa)
- pten.S: marker via orthology, IEA based on PTEN (Hsa)
- ryr3.L: implicated via orthology, IEA based on RYR3 (Hsa)
- tlr3.L: marker via orthology, IEA based on TLR3 (Hsa)
- neil3.L: marker via orthology, IEA based on NEIL3 (Hsa)
- fgfr4.S: marker via orthology, IEA based on FGFR4 (Hsa)
- eftud2.S (elongation factor Tu GTP binding domain containing 2 S homeolog): implicated via orthology, IEA based on EFTUD2 (Hsa)
- grb7.L: marker via orthology, IEA based on GRB7 (Hsa)
- krasl.L: marker via orthology, IEA based on KRAS (Hsa)
- smarcc1.S: marker via orthology, IEA based on SMARCC1 (Hsa)
- cat.2.L: implicated via orthology, IEA based on CAT (Hsa)
- mpo.S: implicated via orthology, IEA based on MPO (Hsa)
- six1.S: marker via orthology, IEA based on SIX1 (Hsa)
- foxp3.L: marker via orthology, IEA based on FOXP3 (Hsa)
- prex2.L: marker via orthology, IEA based on PREX2 (Hsa)
- cdk13.L: implicated via orthology, IEA based on CDK13 (Hsa)
- mthfr.L: implicated via orthology, IEA based on MTHFR (Hsa)
- ctnnb1.L: implicated via orthology, IEA based on CTNNB1 (Hsa)
- hnrnph1.L: marker via orthology, IEA based on HNRNPH1 (Hsa)
- stat5b.S: marker via orthology, IEA based on STAT5B (Hsa)
- lep.L: marker via orthology, IEA based on LEP (Hsa) | implicated via orthology, IEA based on LEP (Hsa)
- ppara.S (peroxisome proliferator activated receptor alpha S homeolog): implicated via orthology, IEA based on PPARA (Hsa)
- smad4.L: marker via orthology, IEA based on SMAD4 (Hsa)
- pafah1b1.L: marker via orthology, IEA based on PAFAH1B1 (Hsa)
- kif1b.L: implicated via orthology, IEA based on KIF1B (Hsa) | marker via orthology, IEA based on KIF1B (Hsa)
- pot1.L (protection of telomeres 1 L homeolog): implicated via orthology, IEA based on POT1 (Hsa)
- kcnh1.S: marker via orthology, IEA based on KCNH1 (Hsa)
- serpinb5.L: marker via orthology, IEA based on SERPINB5 (Hsa)
- abce1.L: marker via orthology, IEA based on ABCE1 (Hsa)
- cdca8.S: marker via orthology, IEA based on CDCA8 (Hsa)
- foxo1.S: marker via orthology, IEA based on FOXO1 (Hsa)
- alx4.L: implicated via orthology, IEA based on ALX4 (Hsa) | marker via orthology, IEA based on ALX4 (Hsa)
- apoa4.S (apolipoprotein A4 S homeolog): marker via orthology, IEA based on APOA4 (Hsa)
- cbl.S: marker via orthology, IEA based on CBL (Hsa)
- arid1a.S: marker via orthology, IEA based on ARID1A (Hsa) | implicated via orthology, IEA based on ARID1A (Hsa)
- atp5pb.L: marker via orthology, IEA based on ATP5PB (Hsa)
- dynlrb2.S: marker via orthology, IEA based on DYNLRB2 (Hsa)
- socs1.L: implicated via orthology, IEA based on SOCS1 (Hsa)
- igf1r.L: implicated via orthology, IEA based on IGF1R (Hsa)
- mdm2.S: implicated via orthology, IEA based on MDM2 (Hsa)
- aldh7a1.L: marker via orthology, IEA based on ALDH7A1 (Hsa)
- fgfr1.S: implicated via orthology, IEA based on FGFR1 (Hsa)
- anxa10.L (annexin A10 L homeolog): marker via orthology, IEA based on ANXA10 (Hsa)
- hnrnpa2b1.L: marker via orthology, IEA based on HNRNPA2B1 (Hsa)
- ak3.L: marker via orthology, IEA based on AK3 (Hsa)
- fgf19.L: implicated via orthology, IEA based on FGF19 (Hsa)
- chd4.L: marker via orthology, IEA based on CHD4 (Hsa)
- jak2.S: marker via orthology, IEA based on JAK2 (Hsa)
- cps1.S: marker via orthology, IEA based on CPS1 (Hsa)
- ier2.S: marker via orthology, IEA based on IER2 (Hsa)
- slco1b3.L: marker via orthology, IEA based on SLCO1B3 (Hsa)
- hdac2.L: marker via orthology, IEA based on HDAC2 (Hsa)
- stc2.S: marker via orthology, IEA based on STC2 (Hsa)
- atp5pb.S: marker via orthology, IEA based on ATP5PB (Hsa)
- cldn1.S: marker via orthology, IEA based on CLDN1 (Hsa)
- cux1.L: marker via orthology, IEA based on CUX1 (Hsa)
- ppara.L: implicated via orthology, IEA based on PPARA (Hsa)
- chd4.S: marker via orthology, IEA based on CHD4 (Hsa)
- ttk.L: marker via orthology, IEA based on TTK (Hsa)
- tsc2.L (TSC complex subunit 2 L homeolog): marker via orthology, IEA based on TSC2 (Hsa)
- pafah1b1.S: marker via orthology, IEA based on PAFAH1B1 (Hsa)
- anxa2.L: marker via orthology, IEA based on ANXA2 (Hsa)
- casp8.L: implicated via orthology, IEA based on CASP8 (Hsa)
- mapk1.L: marker via orthology, IEA based on MAPK1 (Hsa)
- pfas.S: marker via orthology, IEA based on PFAS (Hsa)
- gpc3.S (glypican 3 S homeolog): marker via orthology, IEA based on GPC3 (Hsa)
- stmn1.S: marker via orthology, IEA based on STMN1 (Hsa)
- arg1.L (arginase 1 L homeolog): marker via orthology, IEA based on ARG1 (Hsa) | implicated via orthology, IEA based on ARG1 (Hsa)
- rad52.S: implicated via orthology, IEA based on RAD52 (Hsa) | marker via orthology, IEA based on RAD52 (Hsa)
- cxcl8a.S: marker via orthology, IEA based on CXCL8 (Hsa) | implicated via orthology, IEA based on CXCL8 (Hsa)
- mcm7.S: marker via orthology, IEA based on MCM7 (Hsa)
- slc7a5.L: implicated via orthology, IEA based on SLC7A5 (Hsa) | marker via orthology, IEA based on SLC7A5 (Hsa)
- egfr.S: marker via orthology, IEA based on EGFR (Hsa)
- aldh2.L: marker via orthology, IEA based on ALDH2 (Hsa) | implicated via orthology, IEA based on ALDH2 (Hsa)
- golm1.L: marker via orthology, IEA based on GOLM1 (Hsa)
- dnmt3a.L: marker via orthology, IEA based on DNMT3A (Hsa)
- hnrnpl.L: implicated via orthology, IEA based on HNRNPL (Hsa)
- igf2.L: implicated via orthology, IEA based on IGF2 (Hsa)
- nuf2.S: marker via orthology, IEA based on NUF2 (Hsa)
- akr1b1.S: marker via orthology, IEA based on AKR1B1 (Hsa)
- cxcl10.L: marker via orthology, IEA based on CXCL10 (Hsa)
- stc2.L: marker via orthology, IEA based on STC2 (Hsa)
- e2f1.S (E2F transcription factor 1 S homeolog): implicated via orthology, IEA based on E2F1 (Hsa)
- erbb3.S: marker via orthology, IEA based on ERBB3 (Hsa)
- gc.S: implicated via orthology, IEA based on GC (Hsa)
- banf1.S: marker via orthology, IEA based on BANF1 (Hsa)
- jund.S: marker via orthology, IEA based on JUND (Hsa)
- ccnd2.S: implicated via orthology, IEA based on CCND2 (Hsa) | marker via orthology, IEA based on CCND2 (Hsa)
- rac1.L: marker via orthology, IEA based on RAC1 (Hsa)
- ikbkg.L: marker via orthology, IEA based on IKBKG (Hsa)
- vegfc.S: marker via orthology, IEA based on VEGFC (Hsa)
- xpo1.L: marker via orthology, IEA based on XPO1 (Hsa)
- cat.3.L: implicated via orthology, IEA based on CAT (Hsa)
- prl.2.S: marker via orthology, IEA based on PRL (Hsa)
- recql.L: marker via orthology, IEA based on RECQL (Hsa) | implicated via orthology, IEA based on RECQL (Hsa)
- mbl2.L: marker via orthology, IEA based on MBL2 (Hsa) | implicated via orthology, IEA based on MBL2 (Hsa)
- fgfr2.S: implicated via orthology, IEA based on FGFR2 (Hsa)
- cyp26b1.S: marker via orthology, IEA based on CYP26B1 (Hsa)
- apc.L: implicated via orthology, IEA based on APC (Hsa)
- calr.S: implicated via orthology, IEA based on CALR (Hsa) | marker via orthology, IEA based on CALR (Hsa)
- kdm3a.L: marker via orthology, IEA based on KDM3A (Hsa)
- vdr.L: implicated via orthology, IEA based on VDR (Hsa)
- azin1.L: implicated via orthology, IEA based on AZIN1 (Hsa)
- arhgap44.L: marker via orthology, IEA based on ARHGAP44 (Hsa)
- ier2.L: marker via orthology, IEA based on IER2 (Hsa)
- asl.L: marker via orthology, IEA based on ASL (Hsa)
- rad21.S: implicated via orthology, IEA based on RAD21 (Hsa) | marker via orthology, IEA based on RAD21 (Hsa)
- cxcl8a.L: implicated via orthology, IEA based on CXCL8 (Hsa) | marker via orthology, IEA based on CXCL8 (Hsa)
- ccnd2.L: implicated via orthology, IEA based on CCND2 (Hsa) | marker via orthology, IEA based on CCND2 (Hsa)
- otc.S (ornithine transcarbamylase S homeolog): marker via orthology, IEA based on OTC (Hsa)
- blzf1.S: marker via orthology, IEA based on BLZF1 (Hsa)
- pinx1.L: implicated via orthology, IEA based on PINX1 (Hsa)
- clptm1l.S: implicated via orthology, IEA based on CLPTM1L (Hsa)
- lztr1.S: implicated via orthology, IEA based on LZTR1 (Hsa)
- snd1.L: implicated via orthology, IEA based on SND1 (Hsa)
- erbb4.S: implicated via orthology, IEA based on ERBB4 (Hsa)
- g6pd.S: marker via orthology, IEA based on G6PD (Hsa)
- ptgs2.S: marker via orthology, IEA based on PTGS2 (Hsa) | implicated via orthology, IEA based on PTGS2 (Hsa)
- ddr2.L (discoidin domain receptor tyrosine kinase 2 L homeolog): marker via orthology, IEA based on DDR2 (Hsa)
- kmt2b.L: implicated via orthology, IEA based on KMT2B (Hsa)
- stat5b.L: marker via orthology, IEA based on STAT5B (Hsa)
- tnf.L: implicated via orthology, IEA based on TNF (Hsa)
- cops5.S: marker via orthology, IEA based on COPS5 (Hsa)

Further genes annotated to more specific terms (5):
idh1.L sprtn.S prkaca.L prkaca.S idh1.S

Disease: hepatocellular carcinoma
A liver carcinoma that has material basis in undifferentiated hepatocytes and located in the liver.
Identifier: DOID:684
Synonyms: adult liver cancer; adult liver cancers; HCC; hepatocellular cancer; hepatocellular cancers; hepatocellular carcinomas
Parent terms: is a adenocarcinoma; is a liver carcinoma
Child terms with annotated genes: Ruijs-Aalfs syndrome (1); fibrolamellar carcinoma (7); hepatocellular clear cell carcinoma (9)
